Phenotype: resistance to chemicals: increased (bleomycin)
Species: Saccharomyces cerevisiae S288C
Database: Saccharomyces Genome Database phenotype annotations
Parent terms: is a resistance to chemicals: increased

Genes whose perturbation gives this phenotype (253):
- AIM34: null, systematic mutation set PMID:21179023
- AIM4: null, systematic mutation set PMID:21179023
- AIM44: null, systematic mutation set PMID:21179023
- ALB1: null, systematic mutation set PMID:21179023
- ALG12: null, systematic mutation set PMID:21179023
- APC9: null, systematic mutation set PMID:21179023
- APQ12: null, systematic mutation set PMID:21179023
- ARO1: null, systematic mutation set PMID:21179023
- ARP8: null, systematic mutation set PMID:21179023
- ASH1: null, systematic mutation set PMID:21179023
- ATG21: null, systematic mutation set PMID:21179023
- ATO3: null, systematic mutation set PMID:21179023
- AVT2: null, systematic mutation set PMID:21179023
- BBC1: null, systematic mutation set PMID:21179023
- BEM1: null, systematic mutation set PMID:21179023
- BEM4: null, systematic mutation set PMID:21179023
- BIM1: null, systematic mutation set PMID:21179023
- BNR1: null, systematic mutation set PMID:21179023
- BOI1: null, systematic mutation set PMID:21179023
- BRE2: null, systematic mutation set PMID:21179023
- BST1: null, systematic mutation set PMID:21179023
- BUD21: null, systematic mutation set PMID:21179023
- BUD27: null, systematic mutation set PMID:21179023
- BUD6: null, systematic mutation set PMID:21179023
- BUL1 (ubiquitin-ubiquitin ligase BUL1): null, systematic mutation set PMID:21179023
- CAP1: null, systematic mutation set PMID:21179023
- CBT1: null, systematic mutation set PMID:21179023
- CCH1 (calcium channel protein CCH1): null, systematic mutation set PMID:21179023
- CCS1: null, systematic mutation set PMID:21179023
- CDC73 (Cdc73p): null, systematic mutation set PMID:21179023
- CHD1: null, systematic mutation set PMID:21179023
- CHL4: null, systematic mutation set PMID:21179023
- CHS6: null, systematic mutation set PMID:21179023
- CHS7: null, systematic mutation set PMID:21179023
- CIN1: null, systematic mutation set PMID:21179023
- CKI1 (bifunctional choline kinase/ethanolamine kinase CKI1): null, systematic mutation set PMID:21179023
- CLB6: null, systematic mutation set PMID:21179023
- CLN1: null, systematic mutation set PMID:21179023
- CMP2: null, systematic mutation set PMID:21179023
- CRN1: null, systematic mutation set PMID:21179023
- CSM1: null, systematic mutation set PMID:21179023
- CTF3: null, systematic mutation set PMID:21179023
- CTI6: null, systematic mutation set PMID:21179023
- CTK3: null, systematic mutation set PMID:21179023
- CUE4: null, systematic mutation set PMID:21179023
- CWC21: null, systematic mutation set PMID:21179023
- DDC1: null, systematic mutation set PMID:21179023
- DEG1: null, systematic mutation set PMID:21179023
- DNF1: null, systematic mutation set PMID:21179023
- DPB3: null, systematic mutation set PMID:21179023
- DPL1: null, systematic mutation set PMID:21179023
- DYN2: null, systematic mutation set PMID:21179023
- DYN3: null, systematic mutation set PMID:21179023
- EAF7: null, systematic mutation set PMID:21179023
- ELF1: null, systematic mutation set PMID:21179023
- EMC5: null, systematic mutation set PMID:21179023
- ENT2: null, systematic mutation set PMID:21179023
- ENV11: null, systematic mutation set PMID:21179023
- ERG5: null, systematic mutation set PMID:21179023
- ERV46: null, systematic mutation set PMID:21179023
- ESC8: null, systematic mutation set PMID:21179023
- FAR10: null, systematic mutation set PMID:21179023
- FAR3: null, systematic mutation set PMID:21179023
- FAR8: null, systematic mutation set PMID:21179023
- FPK1: null, systematic mutation set PMID:21179023
- FRK1: null, systematic mutation set PMID:21179023
- FUN30: null, systematic mutation set PMID:21179023
- FUS3: null, systematic mutation set PMID:21179023
- GAL4: null, systematic mutation set PMID:21179023
- GCN1: null, systematic mutation set PMID:21179023
- GCN20: null, systematic mutation set PMID:21179023
- GCR2: null, systematic mutation set PMID:21179023
- GFD1: null, systematic mutation set PMID:21179023
- GIM4: null, systematic mutation set PMID:21179023
- GIS2: null, systematic mutation set PMID:21179023
- GSF2: null, systematic mutation set PMID:21179023
- HAT2: null, systematic mutation set PMID:21179023
- HHT2 (histone H3): null, systematic mutation set PMID:21179023
- HOM3: null, systematic mutation set PMID:21179023
- HOS2: null, systematic mutation set PMID:21179023
- HSL1: null, systematic mutation set PMID:21179023
- HSP42: null, systematic mutation set PMID:21179023
- HST1 (histone deacetylase HST1): null, systematic mutation set PMID:21179023
- HST4: null, systematic mutation set PMID:21179023
- HXK2: null, systematic mutation set PMID:21179023
- IES1: null, systematic mutation set PMID:21179023
- IES5: null, systematic mutation set PMID:21179023
- IKI3: null, systematic mutation set PMID:21179023
- IML3: null, systematic mutation set PMID:21179023
- IRA2: null, systematic mutation set PMID:21179023
- IRC3: null, systematic mutation set PMID:21179023
- IRE1: null, systematic mutation set PMID:21179023
- ITC1: null, systematic mutation set PMID:21179023
- KAR5: null, systematic mutation set PMID:21179023
- KEL1: null, systematic mutation set PMID:21179023
- KRE1: null, systematic mutation set PMID:21179023
- KSP1: null, systematic mutation set PMID:21179023
- LAF1: null, systematic mutation set PMID:21179023
- LDB18: null, systematic mutation set PMID:21179023
- LDO16 (Ldo16p): null, systematic mutation set PMID:21179023
- LEA1: null, systematic mutation set PMID:21179023
- LHP1: null, systematic mutation set PMID:21179023
- LOS1: null, systematic mutation set PMID:21179023
- MAD1: null, systematic mutation set PMID:21179023
- MBP1: null, systematic mutation set PMID:21179023
- MCK1: null, systematic mutation set PMID:21179023
- MCM22: null, systematic mutation set PMID:21179023
- MDM35 (Mdm35p): null, systematic mutation set PMID:21179023
- MET18: null, systematic mutation set PMID:21179023
- MMS1: null, systematic mutation set PMID:21179023
- MMS22: null, systematic mutation set PMID:21179023
- MOG1: null, systematic mutation set PMID:21179023
- MRT4: null, systematic mutation set PMID:21179023
- MSA2: null, systematic mutation set PMID:21179023
- MSI1: null, systematic mutation set PMID:21179023
- MSS18: null, systematic mutation set PMID:21179023
- MUD1: null, systematic mutation set PMID:21179023
- MUS81: null, systematic mutation set PMID:21179023
- NCL1: null, systematic mutation set PMID:21179023
- NIP100: null, systematic mutation set PMID:21179023
- NMD2: null, systematic mutation set PMID:21179023
- NOP12 (rRNA-processing protein NOP12): null, systematic mutation set PMID:21179023
- NOP16: null, systematic mutation set PMID:21179023
- NOT3 (CCR4-NOT core subunit NOT3): null, systematic mutation set PMID:21179023
- NPR1: null, systematic mutation set PMID:21179023
- NPR2: null, systematic mutation set PMID:21179023
- NTO1 (Nto1p): null, systematic mutation set PMID:21179023
- NUP100: null, systematic mutation set PMID:21179023
- NUP170: null, systematic mutation set PMID:21179023
- NUP2: null, systematic mutation set PMID:21179023
- NUP60: null, systematic mutation set PMID:21179023
- OCA1: null, systematic mutation set PMID:21179023
- OPI1: null, systematic mutation set PMID:21179023
- ORM2: null, systematic mutation set PMID:21179023
- OST6 (dolichyl-diphosphooligosaccharide--protein glycotransferase): null, systematic mutation set PMID:21179023
- PAN3: null, systematic mutation set PMID:21179023
- PBP1 (Pbp1p): null, systematic mutation set PMID:21179023
- PCT1: null, systematic mutation set PMID:21179023
- PDC1: null, systematic mutation set PMID:21179023
- PEF1: null, systematic mutation set PMID:21179023
- PHO23: null, systematic mutation set PMID:21179023
- PHO84: null, systematic mutation set PMID:21179023
- PIG1: null, systematic mutation set PMID:21179023
- PIH1: null, systematic mutation set PMID:21179023
- PKH3: null, systematic mutation set PMID:21179023
- PMT2: null, systematic mutation set PMID:21179023
- PMT3: null, systematic mutation set PMID:21179023
- POL4: null, systematic mutation set PMID:21179023
- PRK1: null, systematic mutation set PMID:21179023
- PSP1: null, systematic mutation set PMID:21179023
- PSP2: null, systematic mutation set PMID:21179023
- PSY3: null, systematic mutation set PMID:21179023
- PTK2: null, systematic mutation set PMID:21179023
- PTP1: null, systematic mutation set PMID:21179023
- PTP2: null, systematic mutation set PMID:21179023
- PTP3 (tyrosine protein phosphatase PTP3): null, systematic mutation set PMID:21179023
- PUF4: null, systematic mutation set PMID:21179023
- PUF6: null, systematic mutation set PMID:21179023
- RAD10: null, systematic mutation set PMID:21179023
- RAD23 (Rad23p): null, systematic mutation set PMID:21179023
- RAD24: null, systematic mutation set PMID:21179023
- RAD27: null, systematic mutation set PMID:21179023
- RAD9: null, systematic mutation set PMID:21179023
- REC104: null, systematic mutation set PMID:21179023
- RIM1: null, systematic mutation set PMID:21179023
- RIT1: null, systematic mutation set PMID:21179023
- RLM1: null, systematic mutation set PMID:21179023
- RMI1: null, systematic mutation set PMID:21179023
- RPA14: null, systematic mutation set PMID:21179023
- RPN10: null, systematic mutation set PMID:21179023
- RPN13: null, systematic mutation set PMID:21179023
- RRM3: null, systematic mutation set PMID:21179023
- RRP6 (exosome nuclease subunit RRP6): null, systematic mutation set PMID:21179023
- RRP8: null, systematic mutation set PMID:21179023
- RTK1: null, systematic mutation set PMID:21179023
- RTT103: null, systematic mutation set PMID:21179023
- RTT107: null, systematic mutation set PMID:21179023
- RTT109: null, systematic mutation set PMID:21179023
- SAC7: null, systematic mutation set PMID:21179023
- SAM37: null, systematic mutation set PMID:21179023
- SAP185: null, systematic mutation set PMID:21179023
- SAP30: null, systematic mutation set PMID:21179023
- SAS3: null, systematic mutation set PMID:21179023
- SAS4: null, systematic mutation set PMID:21179023
- SCD6: null, systematic mutation set PMID:21179023
- SDC1: null, systematic mutation set PMID:21179023
- SEC22: null, systematic mutation set PMID:21179023
- SER2: null, systematic mutation set PMID:21179023
- SGF29: null, systematic mutation set PMID:21179023
- SGF73: null, systematic mutation set PMID:21179023
- SGN1: null, systematic mutation set PMID:21179023
- SHE10: null, systematic mutation set PMID:21179023
- SIN3: null, systematic mutation set PMID:21179023
- SIP1 (Sip1p): null, systematic mutation set PMID:21179023
- SIR1: null, systematic mutation set PMID:21179023
- SIR4: null, systematic mutation set PMID:21179023
- SIZ1: null, systematic mutation set PMID:21179023
- SKI2: null, systematic mutation set PMID:21179023
- SLG1: null, systematic mutation set PMID:21179023
- SLM1: null, systematic mutation set PMID:21179023
- SLM3: null, systematic mutation set PMID:21179023
- SLX4: null, systematic mutation set PMID:21179023
- SLY41: null, systematic mutation set PMID:21179023
- SNF1: null, systematic mutation set PMID:21179023
- SNF11: null, systematic mutation set PMID:21179023
- SNU66 (U4/U6-U5 snRNP complex subunit SNU66): null, systematic mutation set PMID:21179023
- SPF1: null, systematic mutation set PMID:21179023
- SPT23: null, systematic mutation set PMID:21179023
- SPT8: null, systematic mutation set PMID:21179023
- SRP40: null, systematic mutation set PMID:21179023
- SSF1: null, systematic mutation set PMID:21179023
- SSK1: null, systematic mutation set PMID:21179023
- SSK2: null, systematic mutation set PMID:21179023
- STE50: null, systematic mutation set PMID:21179023
- STP4: null, systematic mutation set PMID:21179023
- STV1: null, systematic mutation set PMID:21179023
- SUR1: null, systematic mutation set PMID:21179023
- SUR2: null, systematic mutation set PMID:21179023
- TCB2: null, systematic mutation set PMID:21179023
- TCB3: null, systematic mutation set PMID:21179023
- TEL1: null, systematic mutation set PMID:21179023
- TEX1: null, systematic mutation set PMID:21179023
- TGL1: null, systematic mutation set PMID:21179023
- TGS1: null, systematic mutation set PMID:21179023
- THR1: null, systematic mutation set PMID:21179023
- TIF1: null, systematic mutation set PMID:21179023
- TIM18: null, systematic mutation set PMID:21179023
- TMA23: null, systematic mutation set PMID:21179023
- TOF1 (Tof1p): null, systematic mutation set PMID:21179023
- TOR1: null, systematic mutation set PMID:21179023
- TPM1 (tropomyosin TPM1): null, systematic mutation set PMID:21179023
- TPM2: null, systematic mutation set PMID:21179023
- TPS2 (trehalose-phosphatase TPS2): null, systematic mutation set PMID:21179023
- TRM1: null, systematic mutation set PMID:21179023
- TRM7: null, systematic mutation set PMID:21179023
- TSA1: null, systematic mutation set PMID:21179023
- TSR3: null, systematic mutation set PMID:21179023
- TUB3: null, systematic mutation set PMID:21179023
- TVS1: null, systematic mutation set PMID:21179023
- UBC11: null, systematic mutation set PMID:21179023
- UBC4: null, systematic mutation set PMID:21179023
- UBI4: null, systematic mutation set PMID:21179023
- UBP13: null, systematic mutation set PMID:21179023
- UBP6: null, systematic mutation set PMID:21179023
- UBP8: null, systematic mutation set PMID:21179023
- ULS1: null, systematic mutation set PMID:21179023
- VID30 (glucose-induced degradation complex subunit VID30): null, systematic mutation set PMID:21179023
- VIK1: null, systematic mutation set PMID:21179023
- YAP3: null, systematic mutation set PMID:21179023
- YGR054W: null, systematic mutation set PMID:21179023
- YKU80: null, systematic mutation set PMID:21179023
- YML119W: null, systematic mutation set PMID:21179023
- YTA7: null, systematic mutation set PMID:21179023
